Organism: Macaca mulatta
Source: Gene Ontology annotations
Aspect: molecular function
Evidence codes: IEA electronic annotation

Genes annotated directly (3):
- TNFRSF10B (TNF receptor superfamily member 10b): enables, IEA
- TNFRSF10A (TNF receptor superfamily member 10a): enables, IEA
- TNFSF10 (TNF superfamily member 10): enables, IEA

GO term: TRAIL binding
Binding to TRAIL (TNF-related apoptosis inducing ligand), a member of the tumor necrosis factor ligand family that rapidly induces apoptosis in a variety of transformed cell lines.
Identifier: GO:0045569
Synonyms: Apo-2L binding
Parent terms: is a protein binding
